Organism: Homo sapiens
Source: DisGeNET, all sources
Class: Disease or Syndrome

Score below 0.1, mostly text-mined (10):
FLNB, SERPINA1, APOL1, USO1, TMPRSS11D, NXF1, SEC14L2, NXT1, CMTR2, LINC01672

Disease: Nagana
UMLS: C0027333
